# tricuspid valve prolapse

Organism: Homo sapiens
Source: Rat Genome Database disease ontology annotations
Evidence codes: IAGP association of genotype and phenotype

Abnormal protrusion of one or more of the leaflets of TRICUSPID VALVE into the RIGHT ATRIUM during SYSTOLE. This allows the backflow of blood into right atrium leading to TRICUSPID VALVE INSUFFICIENCY; SYSTOLIC MURMURS. Its most common cause is not primary valve abnormality but rather the dilation of the RIGHT VENTRICLE and the tricuspid annulus.

Genes annotated directly (4):
- COL2A1 (collagen type II alpha 1 chain): IAGP from ClinVar PMID:20179744
- FBN1 (fibrillin 1): IAGP from ClinVar PMID:10874320; IAGP from ClinVar PMID:11826022; IAGP from ClinVar PMID:17657824; 1 more
- TAB2 (TGF-beta activated kinase 1 (MAP3K7) binding protein 2): IAGP from ClinVar PMID:25741868
- TGFBR1 (transforming growth factor beta receptor 1): IAGP from ClinVar PMID:16596670

Identifier: DOID:5644
Synonyms: Tricuspid Valve Prolapses
Parent terms: is a tricuspid valve disease; is a Heart Valve Prolapse
